# Pediatric Neoplasm

Organism: Homo sapiens
Source: Enrichr library DisGeNET
Set type: genes associated with a disease
Resource: https://www.disgenet.org

Genes (10):
PDGFRA, FGFR1, ASPSCR1, ABL1, CIC, IL6, SMARCA4, CBFB, TFE3, FIP1L1
